Organism: Mus musculus
Source: miEAA, miRPathDB GO Biological process mature

microRNAs (12):
mmu-miR-449b, mmu-miR-23a-3p, mmu-miR-511-5p, mmu-miR-34c-5p, mmu-miR-135b-5p, mmu-miR-23b-3p, mmu-miR-532-5p, mmu-miR-211-5p, mmu-miR-449a-5p, mmu-miR-582-5p, mmu-miR-135a-5p, mmu-miR-449c-5p

microRNA set: ventricular cardiac muscle tissue morphogenesis
